Organism: Caenorhabditis elegans
Source: WormBase anatomy annotations

Genes expressed here (8):
- egl-18 (Putative transcription factor egl-18): WBPaper00004833
- elt-6 (Transcription factor elt-6): WBPaper00004833
- hcp-3 (Histone H3-like centromeric protein hcp-3): uncertain, WBPaper00005281
- hlh-2 (Helix-loop-helix protein hlh-2): WBPaper00002826
- nhr-2 (Nuclear hormone receptor family member nhr-2): uncertain, WBPaper00002779
- pes-1 (Forkhead box protein pes-1): WBPaper00001926
- pha-4 (Defective pharyngeal development protein 4): WBPaper00040986; WBPaper00031983
- ref-1 (Regulator of fusion ref-1): WBPaper00027000

Genes expressed here: WBPaper00040986 (24):
attf-4 B0310.2 C25D7.10 C50F7.5 cdc-5L ceh-21 ceh-41 cnd-1 die-1 eef-1A.1 egl-27 fkh-4 hlh-3 isw-1 lin-26 lsy-27 madf-10 myrf-2 nfyb-1 pbrm-1 ref-2 sdz-28 sup-37 zip-8

Structure: ABaraaapp
embryonic cell
Identifier: WBbt:0006189
Parent terms: is a embryonic cell
